# Neoplasms, Experimental (part 3 of 3)

Organism: Homo sapiens
Source: Harmonizome dataset CTD Gene-Disease Associations
Set type: disease
Association: gene-disease associations by manual literature curation
Measurement: association by literature curation

Genes, continued:
FMR1, GDPD3, MAP7, PREP, WDR1, CTBP2, PXMP2, STBD1, NPL, SPAG9, LGALS7, RASSF4, TUFT1, DTNA, HEXA, WNK1, MT-ATP6, HGD, TENT5A, NCALD, TRIM63, GAS2, PICALM, RAD18, USP1,
PYCARD, ELK1, CCR5, ADRA1D, ATP1A2, SLC5A1, RPS19, CCL21, MIR143, SH2D2A, CHIC1, MESP1, SUPT4H1, DROSHA, FRAT2, TMEM201, HSD17B14, SPIRE2, HELB, EPYC, ALOX15B, SGSH, KCTD6, SETD1B, EEF1AKMT2,
EFR3B, KRT79, DOCK3, RCCD1, ARHGAP30, ISM1, TMEM120B, WDR82, VBP1, FOXI2, TBC1D9, TAF1A, SCAMP4, SERINC2, CTNND1, CYP2J2, NEUROD1, CENPI, RAB20, ADRM1, SIRT3, CAPNS1, PRICKLE1, NAB1, ST14,
CD93, SMPDL3A, KLF12, RALGDS, GMPS, CDC42BPA, C1QC, SLC2A9, BCLAF1, ST7, SYT5, DENND2D, NGLY1, RAPGEF5, WDR18, EEIG2, LSM4, LHX8, TBX2, TMED4, KAZALD1, HEG1, APBA3, PRKG2, ERP27,
CGN, MFNG, RALB, ZFX, RPGR, GBA1, H2BC14, VRK2, MYOM1, FBXO3, WTAP, MYL11, XPNPEP2, NARF, DYNC2I2, CD79A, S1PR5, MIA, STK25, MIPEP, SUMO3, MDC1, ARRB2, YBX3, PLAC8,
MYCBP2, DRD5, BRD2, CAV3, RAB8B, GNB2, DDAH2, PLP1, GNAO1, CTNNAL1, ANKRD10, ATXN1, CRYM, ST3GAL6, FRY, TNIK, GNB1, CPS1, SIDT2, HOXA10, NAPEPLD, ATP10D, RICTOR, SFRP5, HCFC1R1,
DNAJC15, ERO1B, EMX2, NRM, DLL3, KLHL5, REC8, ASH1L, IMPDH1, SEC11C, ABCA12, NRBP2, ZBTB1, TNFRSF10D, TICAM1, ATP6V0D1, ANGPTL6, EPPK1, POPDC2, PLS1, MYRIP, CENPQ, NDUFB5, MRPL23, SMURF1,
RAB21, SHISA5, MED14, UHMK1, SEPTIN8, EIF2B3, H2AC18, FIGN, PRRG4, NAV1, ATP5PB, PPM1K, CDC50A, PRG4, DUSP13B, STX12, PDE4C, PDIA6, SCN1B, PDPN, SLC6A12, RABGGTB, CUX1, CD82, ASCL1,
KIF1A, LGALS2, TAF1D, VAMP8, TEF, PIGR, SLC12A1, PSME4, HIVEP2, ART1, GLRB, AFG2A, FOXRED2, KCNF1, COX19, SCRN2, ASIP, HNRNPUL1, COL26A1, SPOCD1, ZNF467, A4GALT, DNAJC4, CAPN15, FBXO25,
MIR23A, INTS6L, AKNA, NACC1, ALPK3, DPY30, MARVELD3, FBXW9, MYO18A, PKHD1, ZNF608, GRAMD4, MIR25, NOX1, H1-8, FBXL9P, PITPNM2, HPGDS, STRA6, NEIL3, UBE2L3, RHBG, PRKAR1A, SARDH, ADHFE1,
SLC12A3, CCR4, SLC41A2, LAMA2, PHIP, SERPINC1, HOXA9, KLK2, CEBPZ, DNA2, APLNR, MYBPH, KAZN, PAEP, PDZK1IP1, NDUFC2, CDC42EP5, ADCY1, RIN3, SIPA1L1, TPD52L2, SREK1, LRP6, CHRNA6, ZFP91,
RASGRP2, APBB1IP, CBX6, MRPS12, ZNRF1, HIP1, RAB8A, LACTB, CD84, C4BPB, ANGPTL3, NDUFB9, GYS1, MLF1, PRPF40A, UVRAG, SMIM3, RPL36, MED10, RO60, RIPOR2, BCS1L, SPSB4, MAPRE3, ZDHHC14,
BBS2, CLDN23, C2CD2, CABYR, ARHGAP17, SH3BP2, BCAM, MYH2, YPEL3, HAVCR1, PVR, ADH4, BDKRB1, DLX2, SLC4A2, SSR3, TIMM10B, CCNH, SON, SLC26A2, ATP6V1D, CRY1, RPS10, CCR6, SPC24,
PSPH, CRTC2, TGS1, CAPSL, SMU1, MRPS17, NUMBL, DNTT, TLCD5, MTIF2, HOXD8, TM2D2, NPAS3, MIR134, TNFRSF10C, POLM, GALC, SGCE, ARHGEF25, FTSJ3, MRPL22, CYB561D2, SYDE2, LYRM1, VIT,
ZBTB14, JAGN1, ARHGAP9, CNOT1, GNPDA2, SOCS7, C21orf91, ACTL6A, UTF1, CNNM4, OTOF, CELF4, VPS13B, COBLL1, CKMT2, NEDD8, SLC6A14, NODAL, STK38L, CXCR5, GLRX2, HDAC9, PEG10, FNDC5, CHN1,
GOLT1B, ZKSCAN1, RAB3IL1, GDPD1, ARHGEF6, CELSR3, POPDC3, CD22, FEM1C, CENPW, ARHGEF28, NRXN2, CHD1L, RRP1B, AGFG1, MFAP3L, RTN4IP1, VARS1, IARS1, GJB5, PDZD2, STRIP2, MREG, MUC2, MC4R,
PLEK, GRHL1, TUBE1, CDK5RAP2, PTPRU, DMPK, RHOBTB2, MIB1, CLSTN1, NUCB1, PAFAH2, TAF15, SELENOK, SIGMAR1, IFNA2, SH3KBP1, UBE2D3, APOH, DHODH, PFKFB1, GNG11, CX3CR1, PTGFR, PRKAB1, SAA2,
HTATIP2, SLC22A4, GNRH1, GRINA, CNTF, ATP5F1E, ATP5F1D, APRT, CRELD2, KLKB1, BAAT, GULOP, NKX3-1, SMPD2, HLA-DMB, TSPAN12, DCX, H1-3, CBLL1, INSM1, IGSF9, P2RY14, APBB1, OAZ2, OAZ1,
ITM2C, LHFPL2, OTUD7B, AP3M1, PLXNC1, VIL1, CDON, HLA-E, STARD13, ASAH2, GALNT15, LAT2, PLAAT4, NUMB, NXN, CDKAL1, CCDC86, SURF1, B3GNT5, ECHDC3, BIRC6, VAMP4, SFXN3, FOLR2, COL16A1,
GLCE, TMTC1, RCBTB2, BABAM2, RNF213, GOLGA2, FPR1, BBS9, MEOX1, ING3, ARID4B, ZMPSTE24, SRP72, STMN2, PHF14, BCL11B, PANK3, RAG1, SND1, SLC22A3, MIR193A, SRRT, LPAR4, ABCD1, GALNT4,
NLRP1, ARHGEF16, BCL9L, TRMT5, GSDMD, VMO1, HIRA, SNW1, KCNK6, SLC68A1, RASL12, FUT9, NAT14, TOMM40L, MEIOB, DCAF13, UROS, STN1, THSD4, SKIC2, MSI1, ATP8B4, ASPSCR1, SPNS2, VPS8,
DOLPP1, CYB561D1, GLUD2, CCDC116, MYT1L, CLIP2, DESI1, CCDC126, USP14, MDGA2, MAPK6, SLC6A13, ATP5PD, EMC1, DPYSL4, TTN, KLF15, PPP1CA, PARK7, PCSK1, LARGE1, TRPC3, NUP54, EFNA5, POLD3,
FANCL, UBA5, UBA2, GNS, TCEAL9, MRPL17, SKI, EEA1, KLF3, MAMDC2, PIK3IP1, NMT1, SLC13A5, RGS12, ARPC4, LIMS1, PLOD1, CDCP1, APCDD1, HRG, NCK1, KISS1R, RASSF5, STX2, NKTR,
B3GALNT1, GYPA, PPP4R3B, IFT25, TMTC4, MBD4, NAA38, C1QTNF4, CCR9, PHTF2, BCO2, UGT2B4, DSTN, EMILIN2, CAPN6, KIR2DL3, RIOK3, RPL31, NDUFV2, IMPA2, FNBP1, ABCC9, SREBF2, ABAT, ALDOB,
SEC61A1, ALDH3B1, CXCR1, AK3, SLC10A2, GYS2, CRK, NF1, RPL10, GZMA, ATP2B2, BAZ1A, FKBP10, GLIPR2, SPART, RTN1, WDR12, PPA2, H1-5, CRADD, HERC5, GLTP, CLSPN, CD5L, ULK1,
SNN, CDH8, KCNJ16, KCNJ15, CCNO, KIF18B, INPP5D, TTF2, UCHL5, DCAF11, ERC2, GTPBP4, TOR1B, EEF1E1, CHGB, SYCP3, SBNO1, DYRK1A, HDHD3, ATP9A, RAB11B, IRF4, ISOC1, ZIC1, OXR1,
BAZ2B, CREB3L3, RNF103, CARMIL1, GCA, KIF5A, PRRC2C, SNU13, ST6GALNAC2, TRAPPC6A, LRRC26, HOXB13, SAFB, NLGN3, ELP4, WWP2, PLAC9, KLHDC8A, FOXP4, RFNG, FOXRED1, ENTPD3, AGGF1, XAB2, TBC1D17,
RABGGTA, PHKB, DAZL, TMEM132A, HS3ST3A1, MRPS27, PAQR3, PABPC1L, RAB7A, METTL21A, ACRBP, MCMBP, RNF39, MMP28, B3GALT5, BSN, ALYREF, YOD1, CD1D, ZRSR2, CDX4, SLC25A17, MTMR2, MIR203A, SH3D19,
ARL8A, RGMA, ATP23, FCHO2, GALNT12, MDH1, AGTR2, CCR1, ACSS2, PLD2, CCL19, HNRNPK, CBL, RAB14, HSPB6, BHLHE41, PYGL, TRH, ADAM12, ADSS2, TLE5, PPIH, SMAD9, ADNP, PKD1,
GNG7, KANK1, PARG, SCN3B, SETD5, RNASE1, MYL6, ETV1, GNAL, MCC, IGF2BP3, UBE2K, H2BC12, ARSB, CIITA, HYAL1, SUV39H1, SMN1, ZCCHC2, PRKAG2, WASL, MAX, PGC, SLC48A1, RPL28,
PLPBP, CLIC5, H2AZ2, CMTM6, SP100, PPFIBP2, LRIG3, ATP6V1C1, SGCB, CDR2, ATP1A1, AFAP1, EHD2, METRNL, ZCCHC7, HECA, APOBEC1, COPE, ABR, ANO1, SEMA4D, RAD17, SYNE1, CTF1, OGA,
EIF3B, MAP3K7, GPT2, CLDN5, VEGFD, SLCO4A1, CASP10, CHRDL2, BIVM, KLHDC7B, UPK2, SERPINB4, TDP2, JCAD, PODN, DZIP1L, SLC26A10P, MIRLET7C, RPF2, GLT8D2, SPZ1, NELFB, KIAA0930, RABL2A, FAM167B,
ZBTB7A, SERPINB3, DPH2, CEP128, CTSV, RUSC2, ALPG, DSC3, HOGA1, CNOT12, CUEDC1, AP2A1, ESAM, TAF6, ALG9, WDR76, LRRFIP2, OMA1, FAM117A, ZNF641, HOXB4, SNAI3, UGGT1, MZF1, SHE,
NUDT15, EHBP1L1, PPP2R3C, CTTNBP2, ARHGEF19, CEP152, MSC, ATP5MK, CEP63, MIR30A, PAPLN, TMEM144, DPF3, OLAH, DOLK, LMF1, PRR7, PXDC1, CD72, ST6GALNAC6, TMPRSS4, BNC1, CC2D1B, CAPN9, MIR99A,
MGA, TRMU, WDR75, EXOSC7, TSN, PLA2G10, PALS1, TRIM47, MAP7D1, FGD5, GGNBP2, AMOT, MUC5AC, SLC17A5, UBE2J1, SAMD4A, CITED4, SSRP1, SLC38A3, SEC14L2, SERPINA5, PTGES2, MANEA, ONECUT1, C5AR1,
IPO4, BANF1, GHRH, NPDC1, NOVA1, CA4, EFNA3, KCNJ4, SGPP1, COBL, BOP1, P2RY6, SNRPA, GTF3C2, CUL1, IL9, HSD17B6, HPN, OTC, SLC5A3, LASP1, SLC6A4, ALDH5A1, CSAD, MMP8,
IL10RA, SGMS1, IVD, ENPEP, SLC22A12, BEX2, MPC1, RGS8, DOCK9, HNRNPF, FXN, SLC32A1, QDPR, MEN1, ATP5ME, CLK4, PDCD2, GRIK5, GPRC5B, FGF5, NKD1, INTS6, BMAL2, EIF4G3, LMO4,
PDLIM4, SUV39H2, TREM2, COL4A6, NEO1, ICA1, MFSD2A, SMARCA5, ING1, PHLDB1, MSH3, TBC1D8, RPS4X, SATB2, TMOD1, GIPC1, MRPL57, TCF7L1, ERGIC3, ERGIC1, RNF170, PLA2G2D, CRCP, NLE1, RILPL1,
IPMK, FUT2, DOCK1, DOCK5, PCDH10, ZNF148, THNSL1, TMEM134, COQ4, SNAPC3, POU2AF1, KDM7A, EXTL1, CCL25, FCF1, MORC4, STAB1, TRDMT1, LY75, LYSMD3, ARFGEF3, MIR93, MYL12B, TBC1D2B, CRYBG3,
EPN3, NUP133, PLEKHH2, TTF1, SLC25A28, PRG2, EIF2S3, DGKH, EMC3, EXOC8, PRELID2, ITGB1BP2, ATOH8, HAUS8, SLC30A9, PTGR3, RTN2, SEZ6, AGMAT, ZNF207, NIPSNAP3A, CTR9, SLC5A9, MED28, AMN1,
KHDRBS3, PIGW, SERGEF, PPP2R5B, ANXA10, CCDC91, CNTFR, ELOB, ZBTB22, STRN4, TBC1D7, ACYP2, TMOD2, C4B, PC, AZIN1, SMARCA4, PEPD, KCNQ1, ACSS1, DNPH1, RAB27A, SLC38A1, YBX1, SRSF11,
ITGB7, TROAP, RPIA, FGF13, ATP6V0C, ABCD2, MMP15, ICAM2, SESN3, RASGRF1, CDK16, RBM5, RPLP1, RNF43, ATG12, DEGS1, CD200, STAU2, GJA5, SAP18, DDX46, RPS14, TLE1, PIK3CB, SMC3,
TSEN2, PANK1, KYAT1, SLC23A2, KCNN2, METAP2, GOLGA8B, VAT1L, MIR1915, MADCAM1, DUSP15, GLB1L2, SCML4, TJAP1, HOXD12, CACNG6, MAGOHB, ECPAS, CD300LB, SMAP2, COMMD6, CFAP97, NOP14, TMEM86B, NEUROG2,
MFAP3, RXRB, MIR29C, CPA4, DKK4, PRKACB, LCP1, CAST, GRM6, VKORC1, SFTPC, LSM7, VTN, SLCO1B3, IL18RAP, MARK2, CSDC2, USP16, STRAP, SNCAIP, FBH1, PTGR2, LYL1, ALMS1, WWC2,
STAMBP, MAGEE1, POLR3E, HOXD3, MTREX, LEPROT, TBC1D16, ACSF2, DENND4A, FBXL3, RAB39B, PRPF6, PICK1, SH2D3C, DDX4, TESK1, CD8B, GEMIN2, EIF3F, CBR4, MYOZ2, CTDSP1, ABCA2, IBTK, OIT3,
RASSF6, ABI3BP, STX8, FAM89A, PARP16, B3GALNT2, SENP5, SLC39A9, MTERF3, PGAP1, LYVE1, FREM1, KATNAL1, MYBPC2, UTP15, RAB1B, FBXL7, LRRC8A, NETO1, COL4A4, TANC2, DPF1, MIR26B, ELOC, VWA5A,
TMPRSS6, COMMD1, PHF10, CLDN10, ARVCF, TMOD4, ATP5F1C, JARID2, FERMT2, PIDD1, PTPN22, SPRED1, SH3GLB1, WNT7A, MRAP, LMNB2, DDX39A, PAFAH1B3, PTBP3, AGPAT2, GRIK2, ETF1, RCN2, STK38, RETREG1,
SLC26A1, SACK1D, BNIP2, EIF2B4, OAS2, RAB11A, MT-CYB, DTX4, RLIM, PARVA, RGN, GABRG2, FLNA, TPO, C9, CTSZ, BPTF, TBC1D4, THPO, GTF2I, PTPN12, LPCAT3, G3BP1, RGS9, LHX2,
SRSF10, MSRA, POLR3K, KLF7, LRPAP1, TRIM28, PPFIBP1, MAGED2, SERPINF2, SFXN4, WFS1, NDST1, PGAM2, COQ10B, RPL41, RBM12, GPATCH4, TFEC, USP7, HAO1, EDN3, PAFAH1B2, ST8SIA3, POLR2E, NDUFC1,
AMY1A, CNNM2, PNLIPRP2, CASQ2, LHPP, KLHL14, UBA3, CHCHD2, CHST14, C8G, SLC75A1, IMMP2L, HELQ, SORCS2, TMEM135, NSD3, MIR214, RPP40, BFAR, TM2D1, PHC1, PHC2, EDIL3, APOF, NEK7,
ZHX1, DTWD1, CMTM8, ANKRD13C, IRF2BPL, FGF16, KCNJ10, TICAM2, IGDCC4, AGPAT1, UBR1, DDX52, GPR17, ZNF395, POGLUT2, P3H2, RHOH, HOXB2, PPP4R1, MYO9A, CHML, RASSF9, GPAA1, DAB2IP, TNS4,
TDRD3, SDF4, PMF1, VAMP3, MYOM2, NOL6, PAX2, SS18, KRCC1, CCNB1IP1, PEX7, IFT20, PPP4C, PAK4, KCNG3, ING4, FAU, NLK, LDB1, POMGNT1, USP4, SPRR4, PSMD11, FAM111A, DNAJC10,
AQP8, RGS19, CPM, PIK3C2A, ATP5MF, MAPK8IP1, TAX1BP1, HMGN1, GPI, KCNB1, EHD1, COX7A1, PTPRJ, FNTB, CNTN1, ZC3HAV1, MUCL1, ABCC11, OPRM1, ZNF117, ZNF32, SPRR2B, KRT81, RADX, KLHDC4,
KLHDC1, TRIM7, HESX1, OMP, MNX1, LRCH4, FAM3D, CDH26, DNASE1L1, BAHCC1, CHRAC1, TLL2, ALPK1, APOO, PADI3, NUDT14, AP4S1, C1QL1, GPR37L1, KRT86, CCL17, OGT, PDE4DIP, MTCH1, SAP30,
PDSS2, FBXO11, LRRN1, INPP4A, HLA-A, CHPF, CYTH1, RILPL2, RWDD2B, IL3RA, KLK10, PCDH19, COL17A1, CLDND1, HOOK1, GLOD4, ICAM3, KLHL2, CERS6, MATN3, TM9SF3, NDUFA12, B4GALT2, SEC22A, MAPK15,
MED30, CYP20A1, FER, SEC31A, SYTL5, UBR5, RNF149, PMS1, TAF5L, FILIP1, ORMDL2, TMC4, LIMD2, DLX4, HYCC1, PARP12, RAB25, ATN1, MICALL1, MICALL2, TRIM11, PCYOX1, NSMAF, CLTRN, MICAL1,
RHBDL2, CPNE1, OASL, PTPRB, ZBTB17, ANKHD1, EARS2, SART3, BRMS1, NOB1, MT-CO3, RASD2, RAB3B, ZMYM6, SPI1, CLDN12, CDC42EP3, RIN2, PAQR9, TUBA1C, SLC31A2, CSRNP1, ERCC8, ARL4A, MPZL1,
RASGEF1B, IER5L, DDX6, IRX5, ANK1, RRP15, TFR2, GOSR2, SFXN2, PTPRN, TMEM42, PDS5B, ITGA4, YWHAG, CCK, HDAC6, COX8A, CTSE, IP6K2, PPIC, EXT1, CKAP4, F11, CDC14B, NRGN,
SLIT3, CENPN, MYO1E, TRA2A, SLC39A6, HES5, CXXC5, KLF11, PYCR1, ACOT4, NARS1, TOR3A, AKR1D1, TMPRSS2, SHBG, ACTN3, KYAT3, OSBP2, SUCNR1, ITSN2, RIMS3, HSPA13, DYNC2LI1, TCEA1, SH3BGR,
MECR, PUM1, CIB1, UBR7, GTF2A2, CHRDL1, ACAD8, PRPF18, MAP3K2, RAD52, RASSF7, PARD6B, MOGAT2, TUBB1, BLZF1, DPAGT1, SMARCAL1, ELF4, SLC4A11, CAPN10, SUMO2, UBXN1, EID3, BPHL, NOP16,
MRPL30, FOXK2, TTC7B, CDC42BPB, AIMP2, PELI2, NUP35, MCUB, STMN3, STUB1, PI4KB, MYO5C, ST6GAL1, CDK3, HSPA7, PLA2G5, FUT3, ARL4D, RCN1, PRDM1, TAX1BP3, NPRL2, FETUB, HSH2D, SRPK2,
GRID2, ITGA10, SCARF2, MTIF3, CDR2L, KCNJ14, MIR27A, TMEM222, SDF2, OLFM3, FAM131B, TNFRSF13C, IL11RA, GJA8, SRGAP3, PKD2L1, CTSW, CHSY3, SFR1, NIPAL1, LAYN, ABRACL, MIF4GD, DHX32, SPAG6,
PTCHD4, ALOX12P2, LGI3, TRIM41, HECTD4, RSPO2, ANKRD24, PIGB, GUCA1B, STARD3, TAS1R1, MLANA, GTF2IRD2, MGAT4A, PHF12, TUBGCP4, LRP5, AUH, NUP153, PNN, CKLF, RALA, CSNK2B, HIBADH, GPLD1,
IKBKE, SERP1, ARF6, CUL3, DAP3, RDM1, ARCN1, SLC4A7, SYNM, CCL26, TEX30, BRAP, REM2, SPEN, DNASE2, EFNA4, IL17RA, PASK, AACS, AKAP1, PDE1B, TOR1AIP1, KCNQ4, FKBP2, GPX8,
OGFR, HOXA13, UNC5C, WDR19, SLC25A32, GTF2H2, CPXM1, MARS2, RABGEF1, KCMF1, FAHD1, CDK20, COMMD10, NOP53, DHX15, DDX60, LLGL2, RNF19A, CLP1, TSPAN33, PDCD6, WDFY1, USP32, DAZAP2, REEP1,
DCAKD, KLHL23, EYA3, DSPP, HACD2, PRSS35, LEFTY1, NXT1, TMEM63A, CLPTM1, AP1M2, CLSTN2, TPST2, GLYAT, PRELP, CUTC, ATP11A, USP25, SOX7, RPL22L1, STK40, NUBPL, PPIL3, DMXL2, TMEM38B,
SEMA3E, OPN3, METTL1, METTL3, DOK2, HPX, MTTP, GPC3, MLXIPL, RANGAP1, RPS20, UBQLN1, TARDBP, DBT, TPR, FGF8, MOGAT1, DNASE1L3, MAG, RAB3D, CXCL13, MAP3K20, MIR22, ADAM15, NDEL1,
SKA3, RSRC1, COX7A2L, DYNLT3, HK3, BPNT2, LIN7C, PCDH17, ZFTRAF1, CAMTA1, NRARP, CLIC6, MRPS28, PRUNE1, PTPA, ATL1, RBKS, LONP2, EIF3I, RAB28, ORMDL3, POLE4, MIR200C, TTPAL, GOLIM4,
MYO1C, RPL34, H2BC8, VEZF1, IL17RD, FRMD8, NRAP, RUNDC3B, SLC35G1, ANKRD22, ZBTB4, SLC33A1, AIP, NDUFS7, LTBP3, ECI2, MOB3B, YARS2, CLSTN3, PCSK1N, NCAPD3, GPSM1, SH3BP4, SF3B4, PNLIPRP1,
SUGT1, YIPF5, ATRN, GNAI1, MRGPRF, ANKDD1A, SPRR3, PSG9, IGLL1, NSUN7, AGR3, UBTD1, MT1HL1, BPIFA2, MAP1S, ELP5, LY6G6D, PTH2R, RFX1, WDFY2, ARMCX5, PRXL2B, INPP5B, SNX18, ABRA,
EVPL, C1orf21, SENP3, HAUS6, WNK2, FBXL6, CYB5R4, CCDC15, TMEM237, TREX2, GRAMD1A, FOXS1, RAB33A, KLHL17, PYGO1, HS6ST3, GCOM1, POM121, ABHD17B, CORO2B, NAA16, SH3BP5L, MAGEA6, PIGZ, PPIL6,
DMRTC2, ACSM3, AADAT, APOC2, ITSN1, TMED2, EEF1D, PPRC1, NDUFA7, HMGCL, HLF, TLR1, RPL22, C1orf198, BTNL8, KCNK7, HHIPL2, SPINK13, ADAMTS14, IL33, ILF3, CD28, PLA2G12A, ANTXR2, CHRNA2,
ACADSB, SSR1, GNA12, PYGB, RIGI, CACNA1D, AJUBA, ESCO2, SFTPA1, KIDINS220, WNT1, SERPINB6, FAM149A, CDH23, LSM6, GTF2H4, RYK, CHIC2, USP36, MTPN, PDHX, TMEFF1, SLC6A11, EME1, ZC3H13,
SEH1L, TMEM107, MORC3, ECE2, PITPNB, ZP3, SLTM, B4GALT5, PSPC1, EXOSC9, SEMA7A, PLEKHH1, MYCL, DDX50, GTF2A1, CLN3, PRCP, NRG4, IRX1, CCDC90B, MDN1, FCGR3A, EYA1, MTHFD2L, TMEM39A,
GABARAP, API5, HLA-DRB5, CELA1, GANAB, C1GALT1C1, PPTC7, APOA2, UCP3, INTU, MIR146A, BPGM, CLNS1A, SPSB2, COL10A1, MTMR7, SAT2, SSBP3, CGNL1, PRR11, SBSN, MAGI2, SHROOM3, GPR35, FKBP8,
ST6GALNAC4, PSMB7, SLC25A37, SERPINI1, APOM, RDH11, UBE2N, KDM3A, PPP2R2A, F11R, NFYB, CLEC7A, TMEM127, ARHGAP35, PNPLA4, CHMP3, OBSCN, PCNT, TRIM9, CTSG, OTOP1, KBTBD7, LINC00312, ALDH3B2, LRRC42,
KRT2, BMX, UGT3A1, SLC27A6, SMG6, TXK, HOXB3, DHX38, SLC10A4, DCLRE1B, TASOR2, CR2, HES4, CRTC3, PLEKHG4, NEMP1, SNORD22, GMEB2, MEX3D, TOP3B, RNF185, WNT16, KLHDC7A, CYP21A2, SIDT1,
ABLIM2, EDC3, FOXJ2, HEATR5A, ASAP2, RAP1GAP2, TPK1, IRF2BP1, MED23, FAM117B, BCAP31, LAG3, HRC, IQCB1, SUMF2, FAM169A, MED18, MARCHF1, MRPL52, ASPDH, RRN3, ZZZ3, SECTM1, TMEM9B, L1TD1,
CMIP, CCDC137, GABRB3, MIR145, GLT8D1, LIN7B, CDYL, TMEFF2, MCM8, HDAC7, LCT, NANS, GNG8, LRATD2, WDR72, ACAD11, MIS18A, SAR1B, CIB2, RNF146, NTNG1, IGF2BP2, SLC25A29, FEM1B, FGF4,
ARID5A, NDUFB4, SH3GL3, HIRIP3, STEAP2, CDK19, CDK12, RBM4, LRPPRC, TTL, DET1, OSBPL6, DUSP11, ZBTB43, RAB13, LRRC8D, CHRND, ADAMTS7, SPOCK1, RYR3, BCAP29, WDR36, ERBIN, BICD2, CALCR,
PHKA2, NDN, LEAP2, RSU1, FBXO31, EBNA1BP2, TM6SF2, RIF1, TMEM37, ADARB1, SCGB1A1, CCT6A, AZGP1, HES6, GLS2, CDH5, COX7C, PIK3CG, DAPK3, TJP2, GUCY1A1, SCP2, SLC11A1, SLC13A2, ABCG8,
SVIL, GLRA1, RBM39, TRPV6, PSMC1, SLC5A6, IQGAP2, PPP2R2B, ARID1A, SHANK3, KCNA2, HPCA, SLC6A20, SLC17A8, TRAK1, TEAD1, MS4A7, CR1L, PHF1, TDP1, DVL3, RHEBL1, PREPL, PAG1, RORB,
BAG5, RBM8A, MYNN, LTB4R, SCIN, DGKG, TENM2, GRPEL2, CDK13, SHB, NEB, SH3RF1, PARM1, ANKRD17, KDM6A, NME6, ATE1, CCDC88A, HTT, GGCX, SCARA3, CTBS, BRCC3, TNFSF13B, HACD1,
TLCD4, PTS, HSBP1, ACYP1, ZMYM3, CCNL2, NADK, BANP, EIF4H, NDE1, DMRT1, PDZRN3, HOXD1, CNKSR3, NAE1, UBE2V2, OPRK1, DACT3, SPINK4, PVT1, HNRNPLL, TOX2, ITGA7, HFE, RIMKLA,
HOXA3, MTX1, HACE1, OCIAD1, SIGIRR, FHDC1, CRYBB1, RSPRY1, MIR182, LMTK2, OMG, ZFP64, RABL6, POU3F3, SLC25A21, APOA5, MED8, AAMP, COX10, RPUSD3, CARTPT, ARHGAP32, SPAG16, SLC41A1, GPSM3,
FAXDC2, FAM241A, DPH3, DND1, ANKRD50, KBTBD8, PSMG2, ALKBH2, EVX1, STK16, ARHGAP27, SVIP, GMIP, EIF3K, POGLUT3, EFR3A, RTEL1, FAM216A, ADAMTSL5, OCEL1, PDCD2L, NBEA, ADAMTS3, SUPT6H, MIR141,
CPED1, NAGPA, MAD2L1BP, SCYL1, STXBP4, THOC6, COMMD8

Link: http://ctdbase.org/detail.go?type=disease&acc=MESH:D009374
